OBP1 binding targets (part 3 of 3)
Arabidopsis thaliana, Plant Cistrome DAP-seq (O'Malley et al. 2016)

Family: C2C2dof
Product: OBF binding protein 1
GEO sample: GSM1925193
Assay: DAP-seq on native, methylated leaf genomic DNA
Peaks: 23458
Target rule: peak summit from 1,000 bp upstream to 200 bp downstream of the gene start

Genes with a peak near their start, continued:
OCT5, AT1G36980, AT3G21140, AT1G03743, AT1G29820, FTIP1, 3BETAHSD/D1, AT1G71470, AT3G28958, AT5G59210, AT4G27740, sks10, LGO, AT5G20090, RAD51B, AT5G16460, AT5G20700, SR34b, AT1G59710, GCD1, AT1G08035, AT5G42720, AT2G30350, RTFL21, PIP5K9,
MSD1, AT4G28820, PUM15, ATHB13, XYLT, AT1G04330, PRAF1, AT5G47730, ADF10, AT3G15650, AT3G27416, AT3G27570, HSF1, AT1G72010, AT3G54080, AT1G58410, NAC044, AT5G53690, AT1G69900, UGT71C3, CUC3, AT2G24696, AT2G03740, AT5G57480, AT5G10235,
AT4G32700, FLC, AT1G54950, AT1G53800, PP2AA2, AT5G51360, GLX2-1, BAS1, AT2G43990, LARP1a, AT5G64220, AT1G16220, AT1G62270, AT1G17340, CTR1, AT3G02770, AT5G18470, AT2G37930, AT1G09880, AT1G06475, AT4G29030, AT5G22430, AT5G67000, AGP27, ENT6,
AO, AT1G44674, LSU4, AT1G51890, AKINBETA1, AT1G75060, AT2G27740, POLD4, AT3G28620, AT2G36695, AT3G21600, AT1G28510, UMAMIT22, SEOR1, SLT1, TPR2, AT4G22960, THA1, AT1G30930, MAP70-5, AT3G21390, ACT8, AT1G18280, AT2G19360, AT1G67850,
AT3G10986, AT5G14900, AT1G16210, AT1G19540, AT5G15660, STP4, AT1G57720, emb1997, AT1G49610, PDE318, AT5G44350, AT2G01680, AT2G04090, AT2G26160, AT2G18890, EMB2799, RLK4, AT4G12917, AT1G20750, AT1G65710, ABCG18, EIF4A-2, AT4G24265, AT1G08940, SHN1,
AT5G66580, CP31B, AT3G13180, AGF2, ICK3, AT1G71900, AT4G27240, RPL12-B, FUS5, AGAL2, AT3G27050, AT4G39675, AT5G43490, AT5G22788, AT4G15990, ATB' DELTA, AT5G11475, AT3G01980, AT1G51110, CNX1, AT4G18596, AT3G06130, CPK5, NPR3, AT3G49810,
LBD5, AT4G26483, EDA7, HAI2, AT5G11960, AT3G17580, LOJ, AT1G11030, TLP3, AT1G03540, AT4G14342, SPX1, AT2G44130, AT5G26848, LCR54, AT3G44580, APRL6, AT5G05010, AT2G22600, NAC097, LHCB3, KIWI, GLC, AT5G14480, AT3G45400,
AT3G59150, AT3G26561, AT2G36340, HSFA6B, AT3G16220, RRS1, AT1G61350, CAX9, AT4G18425, AT5G47610, AT4G39040, XBCP3, GRF5, GCP2, AT5G50780, AT2G17525, AT1G33830, AT1G33760, MYB60, AT2G21380, BZIP53, AT4G26770, AT3G09010, AT1G28750, AT1G45180,
AT4G13261, AT5G06130, IBR3, AT1G53400, AT3G20930, AT5G58390, AT1G13195, PRE5, AT4G10630, AT5G42203, TSC10B, AT5G24593, PRK5, AT5G65490, SWEET7, RGF3, AT5G38155, AT2G15240, CYP71A23, AT3G16820, GMII, KCS19, CSLA14, AT1G44120, AT5G18990,
AT2G45670, AT5G62150, AT2G11626, STN1, AT3G13780, AT1G15850, AT4G25160, HDG4, AT1G69587, ARP4, AT4G22160, AT5G11330, AT5G32440, AT5G52750, AT5G37860, WOX2, AT1G30060, AT1G61000, AT3G27590, ASP1, AT1G21420, AATP1, AT4G34555, WRKY61, AT3G06090,
EXO70E1, AT5G58410, AT3G17080, MYB48, AT4G15270, GDPD5, ANL2, AT3G15740, AT4G10260, AT1G73380, AT2G34190, HIT3, AT3G15395, CLT3, AT1G76270, AT1G62085, AT1G14500, AT4G37860, LKP2, AT4G16750, AT3G59020, AT1G69252, AT3G57600, SP1L2, AT5G27220,
GA3OX3, AT2G31110, AT4G34750, AT4G33830, AT1G55200, AT3G60910, AT1G22980, AT5G28823, AT4G28770, AT4G36470, EMB1923, AT3G57940, AT5G14030, RPS28, UGT85A3, AT4G15260, Tic22-III, AT4G18000, Hop1, AT1G25988, AT3G04990, AT1G44020, AT3G61310, AT4G33890, AT5G41761,
AT5G39580, CHIL, AT5G24318, AT1G13040, AT5G57730, AT1G65570, AT2G44430, AT1G24210, SSN2, AT5G05180, AT4G13505, DFD, AT3G03000, NAC047, AT4G27875, SUVH1, AT5G39471, VEL3, AT2G34890, AT1G33607, SPIK, AT5G05090, GGPS2, AT5G44306, AT2G28150,
AT1G64620, AT1G17360, UMAMIT21, AT4G06688, MTM1, AT4G02410, AT5G48465, OEP37, AT1G67050, AT5G49950, AT4G26130, TRM14, ARF3, AT4G09660, AT1G49170, AT3G18450, AT4G15840, HCF243, AT2G17810, AT1G27150, AT1G50603, AT5G41765, FKD1, AT5G40470, DPL1,
HB2, AT1G51538, BAT5, AT5G01980, AT3G07870, AT5G12950, EIL2, PCME, AT1G30860, AT4G28180, MYC3, ATARD2, AT5G23430, AT1G61310, AT3G51620, AT5G04238, NRPC1, RABA4B, AT1G44740, AT2G16019, TGA3, ZIFL2, AT3G22100, AT3G03240, AT5G38160,
AT3G50380, PBE1, CYP705A30, AT4G00985, AT3G12950, AHL18, AT3G02790, TIM8, CAT2, WAV2, AT2G17880, AlaAT1, AT3G05460, AT3G49540, MFP2, AT4G40080, SE, RPK1, AT3G09925, AT2G14692, CID4, AT5G43390, AT5G07800, AT5G02680, AT1G32700,
CUC1, AT5G17440, LCR29, AT5G44578, ASG5, AT4G15690, AT2G48060, SAM-2, SUA, AT1G70000, AT3G29280, AT3G24535, HCHIB, AT1G09410, PMI15, AT3G57120, AT1G21090, AT2G18770, VAMP723, BRXL4, AT2G01580, AT2G20515, ABCI7, STN8, UBQ3,
AT1G23520, AT1G53980, ABCB18, FMA, AT3G57072, AT5G48360, XTH6, XTH28, AT2G45600, ECT1, RBP-DR1, AT1G75980, AT3G26430, KNAT5, CEN2, THX, NTMC2T2.1, AT1G56553, SIG2, SAM1, AT5G58030, AT1G06560, AT3G08650, AT2G40360, BEE2,
AT1G67720, AT1G61730, AT4G37080, RPS2, SMT2, AT3G30820, LCR62, AT5G61997, UMAMIT20, AT5G56369, CS26, AT4G13000, AT1G59453, AG, AT1G24090, AT5G50120, AT4G20300, AT3G44440, AT1G22330, TBL36, AT5G03350, AT1G14970, GAUT14, AT1G16025, EDR2,
AT1G77800, AR401, DSEL, AT3G24600, AT2G30700, AT5G07580, bHLH39, DPA4, AT4G14370, ATL4, EXO70B1, AT5G64342, AT2G40390, LEW1, D27, PLL1, AT2G32788, AT4G17486, AT1G30080, AT2G16360, GAUT12, AT5G26090, AT1G58070, AT5G17840, AT5G17760,
AT1G07710, AT1G34150, AT5G42350, ELO1, FUR1, AT1G51130, AT2G18070, SERK1, MEF3, AT3G20155, MYB101, AT5G49370, ORC3, PAO1, AT3G59980, AT4G30260, AT1G67330, GATA12, HSP81-3, AT5G46810, AT1G22830, PKT3, HLS1, AT2G28130, CLPB2,
AT2G41550, AT1G76820, HAM4, ULT1, AT3G20200, HVA22F, AT1G55550, OFP8, CLL2, iqd33, sks9, AT4G17370, MYB17, AT1G60300, AT5G66710, AT1G74120, AT1G67340, MSRA5, MSH4, ATZW10, ISU1, AT3G02400, AT1G54240, MYB3, AT5G55430,
PROPEP2, AT3G11402, AT4G13710, SCY1, AT3G10040, AT3G44830, AT3G05746, AT3G26760, THO1, PHB3, WOX7, BTI2, Hsp81.4, HIR2, PUM8, KIN11, AT4G39190, JLO, DHS1, AT3G44171, AT2G37035, PAP19, AT5G04460, ACR8, AT1G73850,
GRF4, AT5G53140, AT1G61760, KING1, AT4G38810, AT2G35120, AT1G07760, DPE1, EMB2744, AT4G09950, AT1G62320, ATPK7, C/VIF1, TOM22-V, AT5G25410, AT2G37435, PAO5, AT2G44600, AT3G09160, RXF12, AT5G17630, AT1G70250, bZIP4, cPT9, AT2G16210,
AT4G28780, AT3G01490, IQD12, AT3G61820, MIR172e, AT2G40711, UGT72E2, AT1G15430, bZIP19, ROC7, RHL1, AT5G35688, AT2G27710, LEJ2, EDA34, AT1G29790, GGT4, ARI9, AT1G17640, AT3G59450, AT1G28306, AT1G02300, AT2G36950, CYP78A8, TBL27,
AT2G20721, AT4G17150, AT1G67350, HSFA1D, AT4G07524, FAF3, LHCA4, AT4G30020, NTMC2T6.1, PDLP7, AT1G15760, AT1G18740, SYD, AT5G16870, IQD28, AT3G49725, TIM17-1, AT4G09690, AT5G25475, AT5G16950, AT3G42160, MGL, AT5G49850, PHV, AT5G22860,
PSK6, CUL1, AT5G03580, PP2-B14, AT3G13680, AT1G55360, AT5G35180, AT1G70270, PI, ER-ANT1, MTO1, FUT5, NAC057, ANTR2, J3, AT3G17570, AT5G40690, AT5G45180, AT4G34320, SMO2-2, AT1G15060, AT3G54390, AT1G12190, FKBP15-2, AT5G59662,
AT4G32990, AT2G29790, AT5G41100, GALS3, CRN, PUB23, AT5G38790, AT3G59620, RGL2, AT4G19830, AT2G34585, RPS17, AT3G15870, QS, AT5G41350, AT3G61670, AT1G04430, AT1G43680, AT4G18570, AT5G09370, AT5G49530, scpl17, AT3G09980, AT5G14210, ASE2,
DUF6, AT4G19200, AT2G05752, MYB16, AT5G58000, VLN3, AT5G37250, AT4G29650, AT2G17110, PUP6, AT3G62040, AT2G40260, AT4G32600, RAC6, AT1G18270, bZIP5, TUA1, mtHsc70-1, bHLH104, AT1G69290, SKS1, AT4G22400, AT1G79420, AT1G06360, TRFL10,
PLR1, AGL28, UMAMIT8, AT4G12240, AT4G27660, AT2G20725, AT4G07786, AT2G43340, WOX8, AT4G33290, AT5G15810, AT5G58370, AT5G01881, MIR166b, OPT2, AT4G10270, AT3G48510, AT3G11930, LSM2, AT4G13990, SDT, AT5G05790, AT5G39250, AT1G11710, DCL1,
AT2G27680, MAGO, NST1, CLE7, AT3G51180, AT1G24735, CHX21, SPA1, LP1, AT2G18600, LDA, AT3G26880, RCF3, IDH-III, AT5G04980, AT2G45403, KIN10, AT1G08340, GUT2, NAC6, AT3G20010, AT5G28910, AT3G57460, AT1G05670, AT3G13594,
AT2G07981, AT2G38420, AT5G48630, MYBL2, AT1G49470, AAE11, AT3G07110, NAP1;1, GLP7, AT1G50325, AT5G63135, AT1G79030, AT1G17150, AT4G31830, GRP9, AT5G42360, AT2G41820, VAP27-2, AT3G44716, AT1G50570, AT2G29320, AT2G44198, AT5G22780, SNRK2.2, AT1G48540,
AT3G01810, VPS35C, AT5G02570, U3B, AT1G10040, AT5G16360, NAC101, IDD1, AT1G17600, AT5G58200, AGL24, TRX1, ARP1, AT5G57150, AT1G76910, AT5G66940, ECP63, GNA1, FH8, AT3G42850, PK1B, AT4G10490, AT2G42975, AT4G32780, AT2G18180,
AT5G53680, AT5G50010, AT5G15815, AT1G11175, AT2G05360, AT5G56365, bZIP7, IQD11, SGR5, HPL1, ATG18D, RR18, AT3G43180, AT4G29960, CAT4, AT4G31030, NOL, CHR4, GSTL3, AT3G43402, AT4G04180, UGD3, AT3G60580, AT2G30960, COR27,
TRN2, AT4G34540, AT5G44040, AT5G23970, CRCK1, AT4G22513, DUF2, CSY5, ROS4, AT5G29054, HK2, AtkdsA1, AT1G29850, AT4G37520, AT5G38960, AT4G24175, AT1G23530, AT3G22080, MORF9, ARASP, FAF4, PHYLLO, AT2G15760, AT2G34950, AT4G38790,
ATRX, AT3G49950, JR1, MIR169e, AT3G59460, AT5G66530, ACL5, EMB2719, AT2G28480, WIP1, IQD14, AT5G39410, AT1G51200, CLE16, AT5G14500, AGL97, AT2G04037, AT3G12915, AT2G26882, LCR27, WRKY70, SD1-29, AT4G21770, APK1A, AT5G44050,
AT1G67238, AT3G19440, AT4G16000, LCR3, AT5G55690, WNK2, DMS11, AT2G21300, SRG1, AT3G53850, ACR11, AT4G25030, AT1G09320, AT4G35380, AT1G76360, AT1G56210, AT1G57540, EIN4, FBS4, AT3G14260, MBD5, S6K2, CYP71B38, AT5G18310, CYP94B3,
JMJ18, emb1381, AUG7, AT1G66500, AT1G13230, TT16, GR1, AVP1, SUVH9, GLR2.9, AT5G16030, CPK2, AT4G10730, AT5G19060, XIF, AT2G42955, AT1G05835, AT2G45540, AT1G62330, CCOAMT, AT1G49405, GATL5, AT3G62580, AT3G59930, AT5G48605,
AT4G14250, AT1G14755, AtHB23, AT4G35540, HIPP27, SQS1, AT5G65687, GPDHp, AT2G33970, MPC, AT2G27330, AT4G22560, AT5G55565, AT3G13760, ARABIDILLO-1, AT2G48080, AGL6, AT1G60230, AT3G25030, AT1G80880, SP1L4, BZO2H3, UGT78D3, AT1G23460, AT1G13485,
AT5G52700, AT4G07950, AT3G57720, GHR1, AT4G03115, CSLD2, AT1G76140, MYB22, CSP3, EGY1, TRE1, AT2G25130, GS2, AT3G42940, AT2G25565, AT1G64700, RR2, AT2G43160, AT5G10278, AT5G67460, AT2G02520, AT2G07215, MUR4, AT5G19120, AT2G34140,
iqd32, ROPGEF2, AT3G17940, RGF7, CRR2, AT5G26190, AT4G36140, AT3G53950, AT5G54531, SDE3, AT2G16880, ENGase85B, AT4G27870, AT5G20400, AT1G80120, AT5G07322, HVA22C, MT2A, SSI2, AT4G38052, AT4G15450, RS27A, AT1G49560, TH8, AT5G42140,
AT4G25835, AT5G46310, AT5G37960, AT2G01410, AT4G02100, ACS2, AT5G05795, MIA40, AT1G70110, AT3G61723, AT1G21500, ST4C, MFDX2, DELTA-VPE, AT1G14340, AT5G67090, AT4G28940, AT3G07210, AT4G32760, CLE44, MGD1, AT5G46010, AT5G65170, AT1G30600, AT5G46980,
AT1G42440, AT1G64850, AT2G13630, AT3G52630, AT2G36090, AT5G06630, GONST4, AT5G60680, AT3G05230, AHG2, AT2G45750, AT3G47800, SUVR4, ATSERAT3;1, AT2G32520, RAB1A, LSH1, AT2G18780, RLP16, AT4G14226, ABI3, NEK4, AT1G16022, AT1G24420, AT1G55800,
VHA-A2, AT3G51075, AT5G26290, AILP1, AT2G04050, AT2G25830, NAC096, NRPB7, AT1G51770, ABA2, MYB104, AT1G31690, NPGR2, REP, AT4G33560, WNK1, OBE1, AT4G34588, AT1G60130, AT1G34640, AT1G20760, AT1G21350, AT3G27390, AT4G25433, AT1G74010,
MYB50, WPP3, RABA1f, BGLU12, AT2G44304, HAC2, AT3G13404, PTAC2, AT2G16594, NPH3, AT1G61240, PLDALPHA3, CYP71B8, AT2G15590, AT1G52315, MORF3, MIR156a, MIR781a, AT3G23510, G2484-1, AT5G04550, MAKR2, ECT2, AT4G32820, AT1G54020,
AT5G44550, UGT75B1, GSO1, TRP1, AT4G24231, NET3A, AT5G01660, AT3G50925, AT3G08620, AT4G30330, CIPK8, AT4G39700, PAG1, XXT4, AT3G16070, AT2G14160, AT3G11773, AT4G19060, AT3G52260, FLA8, AT1G51670, TPR16, AT4G08395, AT3G55677, AT1G22810,
Cand7, HSP91, GLTP2, mtLPD2, AT4G01895, AT3G26380, AT3G27040, AT3G06545, TOC64-V, AT1G10020, AT3G15480, AT1G48750, AT1G64290, AT4G38900, AT1G44920, AT5G58610, AT5G08430, AT5G55830, AT2G13295, AT4G33160, cpHsc70-2, BGLU10, MES10, AT4G17765, MIR166c,
TPS10, MIR397a, AT5G22090, AT5G05200, OBP2, AT3G23960, ASG1, AT4G11910, TIC21, AT1G30740, AT5G48470, AT3G57930, AT5G19700, AT1G73130, AT1G62250, AT5G56480, AT5G36930, BSK7, AT3G59350, RTFL7, NKS1, AT2G36500, PTF1, FADA, AT5G42310,
MYB102, AT4G28930, AT5G52547, AT1G62310, AT5G09310, MED22B, AT1G71870, SLK1, AT1G67310, AT5G11780, AT1G65342, GulLO4, AT1G72720, AGD8, AT1G28190, AT5G58090, AT5G15948, AT2G14290, AT1G22060, LATE, LCR42, AT4G35120, LAZ1, AT3G59070, AT2G20723,
AT1G73390, AT1G18440, AT5G66815, AT2G40710, FRA3, AT4G27590, AT1G35516, GATA6, FRS4, MYB6, AT3G16565, AT3G59580, AT5G03890, AT5G10020, J20, AT1G19600, AT5G48060, AT3G22723, CLPS5, AT4G33130, pPLAIIIbeta, AT3G63510, AT1G09812, AT5G14260, UMAMIT41,
DMP1, ZFN3, AT3G61660, AT1G74510, AT5G09445, AT5G25960, AT4G05170, AT5G20860, AT4G21780, AT1G21140, AT5G48175, AT1G04030, AT5G03460, ATXRCC1, SS3, AT4G02030, AT4G28830, AT2G24755, NAF1, AT1G05675, GSTU25, AT2G32295, GID1B, AT4G34480, GAT1_2.1,
AT2G31940, AT5G01720, AT4G39470, AT1G53705, AT1G17500, AT2G19660, SAHH2, J2, CCA1, UF3GT, UNE9, AT1G68380, AT3G17740, AT5G40720, BGAL14, CNI1, ASHH4, TRM15, NAC005, CRT1, AGD6, PGSIP3, WRKY21, AT1G28080, AT5G01030,
ARF10, AT4G31650, PIP5K2, AT4G17250, AT5G43200, RHA2B, AT1G27050, AGL18, AT5G25280, AT3G27630, AT3G29830, AT5G05210, AT3G22070, AT2G07200, AT4G14548, AT5G16286, AT5G55180, AT5G11660, HB-12, AT3G46240, AT5G20950, AT5G25470, AT2G41225, CWLP, AT1G27220,
RPT2, AT1G14518, SRF6, AT5G59840, OTP43, LHCB4.3, AT5G25840, AT4G23520, AT2G25970, AT5G53570, ACX2, CLE18, AT5G58490, AT4G09640, AT2G33520, HYR1, AT2G41640, AT4G12140, AT5G05650, AT3G29633, AT1G74630, AT1G03280, BRL1, AT1G65830, AGP10,
TAS1B, AT2G20450, AT1G20680, AT1G63205, AT4G21240, AT1G22320, AT5G49000, IAA16, AT5G10625, AT5G39880, AT5G06370, PSK1, CSY3, WRKY69, AT1G73325, AT5G35050, AT5G15790, AT1G05740, AT3G26080, AT4G32020, AT4G28100, AT1G11040, EDA36, AT2G16018, AT2G38800,
AT1G19340, MIR169m, SYTD, LUL4, SPL10, AT4G29100, AT3G15260, AT4G00160, HDK, EOL1, ATCTH, AT2G42040, AT3G50550, AT4G19410, AT3G12430, ATM, AT3G58770, AT5G01880, AT2G25670, PWD, HTA11, ABCB28, ACI1, AT2G46380, PYL4,
AT4G27435, AT1G29290, ECIP1, AT5G53740, AT1G07700, DIC2, AT5G28237, AT5G53990, ALE1, AT1G53070, RR22, UBQ12, GGPS1, AT4G37110, NADP-ME2, AT3G46430, GATA27, PGA4, AT4G15240, AT5G23405, AT5G02700, SCRL20, RHS17, ACHT5, AT5G44065,
PHB, AT2G35736, AT5G55140, AT3G07710, AT5G06010, EDS5, AT1G75230, BIP2, AT5G06570, AT5G10350, ERF13, AT4G37810, MCM5, AT1G27461, AT1G02610, PFD6, APRR2, AT2G20100, AGL99, AT4G05620, AT5G20740, AT5G42655, AT5G13880, AT3G17550, PEPC1,
MAX2, AT5G05330, AT2G44300, DRNL, AT4G29050, AT1G64380, AT5G04267, PDF2.1, AT1G53770, AT5G12236, AT2G14270, BBX26, AT2G43090, AT5G19390, IQD19, AT1G47370, FUT2, GID1A, AT5G67620, AT1G70200, TIM, AT3G55960, KCO2, D6PKL2, AT2G42360,
SHM7, AT4G14160, AT5G53790, ARF23, AT5G17750, ABCG21, AT5G57510, AT5G24880, SFP1, FOLK, SHT, CLE45, AT4G17940, AT5G15030, LSH2, AT4G27415, PERK1, AT5G53451, AT4G08260, OXS3, AT1G63410, AT3G46910, AT3G10180, AT5G07820, AT1G68945,
AT4G10390, AT5G56240, AT1G33710, AT5G63020, NP3, AT1G30660, LBD21, AT1G34420, AT1G23040, AT1G78520, BPC3, AT5G57500, PIP1B, CPSF160, AT3G17490, AT5G67170, AT4G32295, KCS18, AT2G39390, DYL1, MYB111, AT1G34320, UBC30, AT3G24210, NUDT18,
AT5G16680, AT3G48570, AT5G05420, AT1G21660, AT2G15340, AT4G02610, AT1G28000, SIGA, AT3G43150, AT5G58100, GPK1, MIR866, AT1G16310, AT2G16245, ERL2, AT3G60450, AT3G01710, SP1L3, AT1G76250, AT1G01320, MBD8, AT1G31390, AT1G01390, AT1G21060, MGH3,
AT3G56430, AT2G25250, RHD1, AT4G28920, AT1G53035, HRB1, AT4G21950, AT1G62045, AT4G22214, AT5G15000, AT3G22600, NF-YA9, AT3G59765, AT5G24165, GALS2, AT3G59695, AT4G32330, AT5G55050, AT5G04885, PUB25, AT2G24280, AT3G28530, AT2G07687, LTI78, CYCB1;4,
NANA, AT3G06778, AT5G66310, AT3G23420, PnsB1, AT4G00305, UGT73B3, AT5G44260, AT1G63855, ADG1, SDG11, LCR, AT5G16500, AT4G25580, CRY1, ECA1, NUDX25, CYP51G1, AT2G30115, AT4G35140, AT1G32172, AT1G72180, AT2G23120, ESC, AT4G02170,
AT5G67630, AT2G20613, COBL2, AT1G21651, AT5G55980, NRAMP3, AT1G49360, AT1G68470, AT3G54500, HAT9, AT1G19115, ET2, EXPB3, AT4G23370, AT2G37600, AT5G39785, AT4G01700, MIR837, AT5G39581, UGE1, AT2G35733, FLS6, AT4G12820, AT3G07790, AT3G17120,
WRKY15, CYP79C2, AT4G39820, BEL10, SKIP5, PUM1, AT3G56730, VPS41, AT3G09360, AT1G70470, RABB1a, AT3G20270, AT1G61600, AT5G60140, RLP56, AT2G26270, AT5G15560, AT3G62422, AT1G47330, AT4G39900, HSPRO2, AT1G03560, AT5G22600, SUT2, RUG1,
NOXY38, AT2G43120, RLP46, AT5G67350, ATHSP22.0, AT1G48220, PRXCA, AT5G40620, AT4G38480, AT1G11120, AT1G52565, AT1G09665, AT1G14460, AT5G03390, AT4G00560, GALT1, AT3G60590, AT2G40570, SK 11, AT3G50040, AT3G52900, AT5G01140, NF-YB11, AT5G27280, MORF1,
AT1G71460, AT5G43000, AT5G62576, AT1G53030, AT2G29995, AT3G10915, RABA1d, AT5G45120, AT1G48210, AT4G29560, AT2G44700, XBAT34, AT2G41910, ACA7, NLP7, AT3G59080, ATG8B, AT2G34200, AT1G70782, AT1G80930, AGC2-1, TMT2, AT5G40270, ROPGEF11, MBR1,
AT3G14460, AT5G17070, TBL1, AT5G66675, AT2G32280, PUM17, AT4G27980, AT2G33840, AT5G43120, AT2G48075, LD, FMO, RGF1, AT3G51710, CPR1, SULTR2;1, GAUT1, RPC14, AT3G47200, sks17, scpl6, AT5G54950, CSLA02, AT1G44030, MOD1,
AT3G43490, AT3G04470, AT3G46420, PDIL5-1, AT4G37700, AT1G68330, GDCH, AT1G25230, AT5G65440, SULTR4;1, AT3G13062, AT2G21680, ASY3, RCK, AT5G67120, AT2G18630, AT1G67270, AT5G16010, AT3G15357, AT4G38215, MKK6, LGT8, MIR399c, AP2, AT5G20940,
RPS4, CXE5, AT3G14430, AT4G19590, PAE1, bHLH34, MSL10, ALMT9, AT1G29951, AT5G54240, AT3G51632, AT2G22425, CML11, AT2G16668, MES11, AT3G23190, NPX1, GAI, ARF19, ADR1-L2, AT4G11570, AT2G19796, GRF6, HA6, AT5G58120,
NAC083, AT1G77150, IQD16, AT3G25240, WIP3, AT5G67340, AT1G36070, PLDP2, EMB3011, FAS1, AT5G10570, AT3G06145, MLO10, AT3G51750, DHDPS1, PLIM2b, AT4G11380, AT4G15650, UGT84B1, AT2G02880, AT1G28395, AT1G11112, IREG2, AT3G59740, LGT9,
AT3G59950, AT3G20760, AT3G09595, APS2, PIMT1, PBL1, AT5G52850, NDPK2, AT5G41450, AT4G26660, AT5G26710, AT3G25670, NET1D, AT3G59210, AT5G59330, AT3G62070, AT2G17860, RBP47C, SLD1, AT3G09050, AT3G18600, NPC2, SHP1, AT3G41761, BMY3,
AT2G15320, AT2G30090, TAS1A, NPC6, AT5G36200, emb1441, AT1G06690, GOS11, AT3G49960, AT3G08660, LNO1, AT1G51580, AT5G10820, AGL71, AT3G13190, AFP2, DREB2A, AT5G61090, AT5G41612, AT5G57887, AT3G58450, AT4G15430, ASG8, AT2G40110, AT5G40830,
NTL8, AT1G62850, AT4G17660, AT2G34380, AT5G15805, AT1G63110, AT4G12840, AT2G45126, AT5G26300, AT3G50505, AT1G68140, AT1G66235, SVR7, AT5G23370, AT3G57200, AT1G24256, MPK17, AT3G18470, AT5G55860, AT2G27500, AT2G44220, AT5G36260, AGO3, AT1G16640, NAS4,
AT3G59926, AT1G15010, AT1G43000, AT1G66900, AT2G27560, MIR853, AT2G37530, AGL15, AT5G52800, HB40, AT3G27330, AT4G26620, AT2G27402, AT3G60245, CalS7, AT3G06620, PDE135, FAF1, AT5G66050, AT3G13403, LAP6, VPS22, NAC3, RGS1, RUP2,
CLE2, SPL15, AT2G23520, CB5-C, AL5, HB23, AT2G31540, AT2G34080, AT4G29640, TOC34, GH9B18, AT1G56415, CYP715A1, AT3G24700, XCP2, AT2G03933, AT1G05310, AT5G50150, AT2G21390, AT1G34750, AT1G77830, AT5G14020, AT1G80510, bZIP2, AT3G15430,
IAA2, AT1G26180, BKI1, UGT89B1, HTB2, AT1G69190, RKL1, AT5G39630, TPS7, SWI2, CYP702A8, DCL3, scpl35, AT1G02074, GSTU4, AT5G60710, AT4G14380, AT1G77020, AT1G72570, AT1G08160, Nek7, ATSDI1, PFK5, AT3G62010, NAC062,
ANX2, RHM3, AT5G47540, AT2G20625, EXPA20, AT1G72880, AT5G63930, AT3G59750, NAC095, AT4G24204, AT5G49015, AT1G13030, AT5G54980, AT5G59390, AT5G18600, LOG4, AT1G74545, SDG20, CYP81D4, LCR7, CYP77B1, AT3G29080, AT5G38220, NST-K1, AT1G72790,
AT5G63180, AT1G05710, AT4G32265, SPH1, AT5G65760, BLH7, CRR42, AT5G47435, AT2G39300, AT1G45063, AT1G70950, AT1G70810, TBL5, AT4G18465, AT5G11970, AT2G44760, ChiC, AT2G34110, CLE5, AT4G22170, UBP19, AT1G76590, FIP1, AT2G46900, AT1G59780,
SRF1, VAMP725, AT5G43180, HSL2, AT2G17845, AT5G52430, CMPG2, IDH-V, AT1G01240, AT2G46550, AT3G07760, AT1G77122, AT3G48200, AT1G13670, AT3G21940, AT3G58730, AT1G20810, AT2G38150, STP6, AT4G39753, MIR164b, HEMG2, PGL4, AT2G33320, AT1G65780,
AT1G48200, ENODL10, AT5G57080, AT4G37830, PRK1, bZIP70, AT5G50060, AT5G17670, OLEO3, AT1G80700, AT1G68500, MEE65, AT1G34340, AT4G28800, AT3G27700, AT5G52970, AT5G10950, AT3G56600, AT1G69990, AT3G11180, SDP6, AT2G25590, AT3G46720, AT5G39870, AT1G11820,
AT1G74790, TIFY8, EXO84B, CRK27, AT2G23700, AT3G25460, BBX13, CHX24, AT3G17950, AT3G55890, AT5G24390, TLP9, AT4G31248, TUBG1, AT2G13900, AT2G27310, CcdA, PHYB, AT2G41890, AT2G38970, WLIM2b, AT3G51290, AT5G65120, ENODL16, FIP1[V],
HOS10, RAD9, AT3G17270, MYB73, AT2G07190, AT3G63006, AT5G01960, CIB5, AT4G16748, AT5G56040, AT5G40700, PnsB2, bZIP, AT1G13810, CYP81D1, AT1G04000, SWC2, AT1G48900, TSO1, SPS2F, AT5G62860, AT1G64050, AT1G32928, HAOX2, XGD1,
AT4G16695, AT2G41980, AT1G69420, LAC10, AT5G35970, AT1G36100, AT5G01200, PGSIP1, AT2G23950, AT1G09660, AT5G58900, ECT5, TOE3, SDP1-LIKE, AT3G52748, APC2, AT2G32310, ARV1, CAL, AT1G58007, AT2G34350, AGD13, AT4G16610, AT1G51400, AT2G15270,
AT1G75970, PMD2, AT1G13930, AT2G43945, AT1G63300, AT3G60800, CIPK4, AT3G25590, AT3G25120, AT1G34470, AT5G35735, TMN7, HKT1, GOS12, AT2G04305, AT5G56430, AT1G47680, AT3G54625, AT2G15170, AT3G54510, AT3G30235, AT1G75810, AT2G41020, AT4G12830, AOS,
AT1G45150, AT3G47570, OVA5, AT3G27400, AT5G19257, AT2G41835, AT3G06880, AT3G61100, AT1G66070, AT2G32315, ARI15, UBP18, LAX1, SKIP2, KCS21, AT5G62080, AT1G51645, DA1, AT5G64190, AT3G57160, AT5G43400, MIR393b, AT1G31310, AT2G48030, XTH11,
AT3G61490, AT1G69520, RTFL20, EHB1, BRX-LIKE3, ADF5, BAM4, CKA1, TOPP9, AT2G29810, AT5G50410, AT5G62960, AT4G29600, AT4G34840, ADT2, AT2G01820, MYB5, AT4G14615, AT5G61890, HB21, AT1G09460, AT1G55590, AIF1, PRA1.H, AT2G23040,
CDF1, AT2G46580, AT2G38240, AT3G16940, AT3G10790, PPX2, AT1G58110, AT2G17580, AT2G38730, MLO12, AT1G31440, TRN1, AT3G25790, AT2G32820, AT3G04590, AT1G47765, AT2G03821, COPT3, AT3G48440, AT4G21700, AT4G35870, VLN1, NIK1, AT3G02500, AT3G28550,
AT1G44542, RSH2, AT1G26558, AT1G58060, AUR1, CIP1, AT4G09040, FtsHi1, AT2G30540, AT2G16005, NdhU, AT5G24620, AT1G51570, AT3G18500, RABG3A, AT4G34380, AT4G37240, AT1G78865, XERICO, TIM13, AHP2, AT1G47497, WAKL10, SDH8, AT4G01580,
AT5G02550, SWEET9, AT5G05365, AT5G01170, AT4G21500, AT1G68920, AT1G18090, AT2G43230, RBP1, At17.1, DSS1(V), AT5G48800, AT3G07260, AT3G55640, IAR4, PUB43, AT4G38980, AT1G23149, AT3G57000, AT2G22145, AT4G14820, AT5G35603, BNS, HSFA2, AT1G70390,
AT3G26560, AT4G38730, BGAL9, SPHK2, AT3G26040, KUP6, AT1G28570, AT4G09130, AT2G19650, AT5G47740, HSC70-1, AT3G26550, AT5G48140, AT4G35750, AT2G39950, SEP2, AT3G56470, AT1G61700, AT2G18920, RSR4, AT5G19900, ARD1, AT4G03566, AT3G06760, AT1G43145,
LOG2, AT2G01422, AT5G58375, AT2G01990, AT3G03880, AT5G01300, AT3G53065, AT3G17190, ELF4-L1, CYCD3;2, AT1G09575, AT4G30940, AT5G22930, AT1G62170, FUS12, AT2G28140, RPAC43, TRM12, BPS2, DWF5, CDKD1;1, PHB7, AT4G11320, AAE18, ATHB-15,
AT2G34540, BGLU2, AT1G49960, ANX1, AT5G52975, AT2G06562, AT3G26470, URH1, AT4G23350, AT3G01435, AT3G58880, VPS28-1, CYP77A4, AT5G26740, SIGE, UVH6, AT4G31100, AT1G12080, AT1G34030, AT3G13990, SDG37, UMAMIT24, c-NAD-MDH3, PRL1, AT5G12150,
AT4G28775, CYP722A1, AT1G36942, AT2G03420, AT3G20920, MEE44, FAB1, AT2G38370, AT5G03310, AT4G01600, NRPC2, PHOT1, VPS34, PG1, PAB2, ABCC4, ROC1, AT2G19420, MIR395a, AT3G28600, AT5G56790, AT5G13770, SK13, CLE19, AIL7,
SAT32, AT1G03365, AT2G31930, AT3G61105, CYP84A4, KAN2, AT4G16560, XND1, AT3G09085, AT1G42980, AT4G31270, AT5G60630, AT1G23440, AT1G79170, AT1G03040, AT5G22270, AT2G23160, AT1G75710, AT2G46890, CLE17, AT1G08165, AT3G03270, AT5G28288, MC8, AT5G20100,
AT3G43623, AT1G67800, AT2G43865, AT5G26220, AT1G72960, AT5G26850, AT2G35612, AT2G44930, AT3G56580, PUM11, AT4G33905, AT4G32440, AT2G47200, AGL66, AT2G28410, SLAH1, MYB61, AT1G77160, AT3G17410, RPS14, AT5G01090, CSLC04, AT3G60520, AT5G59790, ACYB-2,
AT2G23940, AT3G24610, AT2G31920, GPT1, AT5G10970, AT3G47130, AT2G15730, LUH, AT4G32785, AT4G24710, AT4G13650, AT1G20180, AT1G56150, AGP24, WPP1, OEP7, AT3G30220, AT3G59340, AT4G24310, AT5G49700, DG1, AT1G28160, AT3G48420, NRS/ER, AT2G21188,
AT4G31360, AT3G08762, AT2G33090, AT1G54775, TPR14, emb1967, pde194, AT5G04120, AT4G01960, AT2G27850
